# CDC42 effector proteins (CDC42EP)

Organism: Homo sapiens
Source: HGNC gene groups

Members (5):
- CDC42EP1 (CDC42 effector protein 1)
- CDC42EP2 (CDC42 effector protein 2)
- CDC42EP3 (CDC42 effector protein 3)
- CDC42EP4 (CDC42 effector protein 4)
- CDC42EP5 (CDC42 effector protein 5)

Identifier: HGNC group 1164
